# neutrophil activation

Organism: Gallus gallus
Source: Gene Ontology annotations
Aspect: biological process
Evidence codes: IBA biological aspect of ancestor; IEA electronic annotation

The change in morphology and behavior of a neutrophil resulting from exposure to a cytokine, chemokine, cellular ligand, or soluble factor.

Genes annotated directly (3):
- KMT2E (lysine methyltransferase 2E): involved in, IEA
- IL15 (interleukin 15): involved in, IBA; IEA
- ANXA1 (annexin A1): involved in, IEA

Further genes annotated to more specific terms (4):
- DNASE1L3 (deoxyribonuclease 1 like 3)
- VAMP7 (vesicle associated membrane protein 7)
- DNASE1 (deoxyribonuclease 1)
- SYK (spleen associated tyrosine kinase)

Identifier: GO:0042119
Parent terms: is a granulocyte activation
Child terms with annotated genes: neutrophil activation involved in immune response (4)
